Organism: Homo sapiens
Source: Harmonizome dataset GO Biological Process Annotations 2015
Set type: biological process

Genes (34):
RAB5A, GPM6A, AGRN, TGFBR1, MIEN1, MYO10, CCR7, BCAS3, TGFB3, SRF, DMTN, DPYSL3, NEURL1, GAP43, ARF6, ACTR3, SRGAP2C, RHOQ, MYO3A, FNBP1L, ARAP1, PALM, CCL21, TENM1, WASL,
PPP1R16B, ESPN, CAPZB, NLGN1, CDC42, MYO3B, RALA, PRKCD, RAB17

Gene list: regulation of filopodium assembly
Any process that modulates the frequency, rate or extent of the assembly of a filopodium, a thin, stiff protrusion extended by the leading edge of a motile cell such as a crawling fibroblast or amoeba, or an axonal growth cone. (Gene Ontology, GO_0051489)
Link: http://amigo.geneontology.org/amigo/term/GO:0051489
